# HP_PECTUS_EXCAVATUM

Organism: Homo sapiens
Source: MSigDB 2026.2.Hs, Human Phenotype Ontology

Pectus excavatum. A defect of the chest wall characterized by a depression of the sternum, giving the chest (\pectus\) a caved-in (\excavatum\) appearance. [https://orcid.org/0000-0002-0736-9199]

Members (350):
CUL7, GTF2IRD1, EFEMP2, RRAS2, AP1G1, EMILIN1, NEB, SLC9A6, WDR35, BCL11A, ALDH3A2, LIMK1, KRAS, PLOD1, MAPRE2, TMEM94, SCARF2, TGFBR1, SPECC1L, MAU2, FGFR1, FLNB, APC2, FMR1, BNIP1,
GPC3, LMX1B, TMEM43, RPS6KA3, TRIP4, COG4, HSD17B4, EFNB1, PUM1, CLIP2, B3GLCT, TMCO1, MATN3, BRAF, GINS3, GNB1, ACTB, KDM5A, FKBP6, TMEM270, FARSB, NFIX, IFT122, INPPL1, PPP1R15B,
CRTAP, BAZ1B, TPM3, GJA5, RFC2, RNU2-2, KDELR2, PUF60, NSD1, SMAD2, GDF11, NKAP, MAP3K7, VPS13B, ANAPC7, MTX2, FKTN, ZMIZ1, GTF2IRD2, BUD23, SELENON, AHDC1, DVL1, CD96, HDAC8,
FILIP1, ADNP, PPP1CB, RAB5IF, MEGF10, TBCB, DPF2, ITCH, TAF1, ITGA7, KDM5C, PYCR1, MAP2K2, AEBP1, SMC3, IGF1R, SEL1L, CREBBP, TPM2, EP300, FRG1, PIGQ, FGD1, MEG3, HPGD,
WDR19, RNU4-2, COL2A1, LMOD3, PIEZO2, HYAL2, CBL, IHH, MYOD1, TBCK, SRPX2, HES7, MSL2, SYNE2, SYNE1, DICER1, MLXIPL, PYROXD1, MYL2, SMS, IPO8, MBTPS2, HUWE1, KLHL20, SH3PXD2B,
THSD4, RIN2, ZDHHC9, NEK1, IGBP1, NPR3, TGFB2, PLXND1, VPS33A, SMC1A, ABL1, PIGT, LTBP2, REL, MED12, EHMT1, SMCHD1, AMER1, MET, NOG, PTEN, ALDH18A1, SRY, IFT43, NOTCH3,
PGAP3, ARID2, PIGY, NRAS, MAN2B1, ADAMTSL2, ZBTB20, PIGL, BCOR, CHRNG, SMAD3, LMBRD2, TRIO, SOS1, FBN1, COL11A2, CBS, CHST14, PTBP1, PIGB, SLC37A4, CIROZ, SOX10, NUP107, ROR2,
DVL3, PRR12, CCDC47, GBA1, TGDS, FDXR, ATG7, EPG5, PGAP2, CSGALNACT1, PIGU, PIGV, MRAS, METTL27, WBP11, CILK1, ASPH, ESAM, DNMT3B, COL12A1, ASXL1, NAA10, TGFB3, RET, PPP2R1A,
RBM10, CHRM3, BMP2, DNAJC30, GNPTAB, TBL2, CA2, SCAF4, LTBP1, ZEB2, PAN2, EIF4H, PTCH1, RNU5B-1, TGFBR2, EEFSEC, RRAS, MAP2K1, VPS37D, B3GALT6, PIEZO1, NXN, XPO1, PACS1, NCF1,
CCBE1, IFT52, ERF, GPC4, RMP64, XYLT1, KLHL41, CDC42BPB, CUX1, POLR2A, DYRK1A, RAB3GAP2, PDHX, SPRED1, MYH3, SPRTN, INTS1, MAP3K20, MFAP5, ELN, SEC24D, MYPN, KMT2A, LMNA, TBX5,
PQBP1, RTL1, SLC2A10, DUX4L1, GTF2I, WDR11, RAD21, TBCD, SCN4A, FBLN5, OSGEP, SHOC2, KANSL1, FZD2, RASA2, COL3A1, IRX5, SIK3, PI4KA, MEGF8, EXTL3, ADGRG1, UPF3B, TRPM3, PTPN11,
GNPNAT1, DLK1, PIK3CA, CRELD1, HACD1, HS2ST1, ERI1, SKI, ALPK3, LRP4, PPIB, FBXO11, CHST11, COL5A1, KDM2B, GUSB, FLNA, BCORL1, LEF1, PCGF2, ATP2B1, FGFR3, SLC16A2, ATXN7L3, CFL2,
SOS2, MECP2, RAF1, KIF7, HNRNPK, CDH11, ZFX, HSPG2, STX1A, GJA8, IFT140, DHODH, MGAT2, FBN2, ATP6V0A2, KDM6B, MYF5, NARS1, DDR2, TCTN3, EFEMP1, ACTA1, TRMT10A, RPL17, NIPBL,
COL1A2, SPRED2, PIGO, FAM20C, NF1, LZTR1, MAF, BRD4, GTPBP2, LOX, BICD2, RIT1, EBF3, WNT5A, PROKR2, PIGW, DUX4, KAT6A, TELO2, FHL1, MSTO1, BICRA, ATP7A, TUBB, EMD

Exact source: HP:0000767
